# protein-glutamine N-methyltransferase activity (GO:0036009)

Organism: Mus musculus
Source: miEAA, GO Annotations indirect mature

microRNAs (14):
mmu-miR-148a-3p, mmu-miR-148b-3p, mmu-miR-152-3p, mmu-miR-1896, mmu-miR-1950, mmu-miR-1960, mmu-miR-3087-3p, mmu-miR-3097-3p, mmu-miR-329-3p, mmu-miR-3470b, mmu-miR-3473c, mmu-miR-362-3p, mmu-miR-679-5p, mmu-miR-717
